GO term: embryonic body morphogenesis
Species: Danio rerio
Database: Gene Ontology annotations
Description: The process in which the anatomical structures of the embryonic soma are generated and organized.
Identifier: GO:0010172
Parent terms: is a body morphogenesis; is a embryonic morphogenesis
Aspect: biological process
Evidence codes: IMP mutant phenotype

Genes annotated directly (4):
- kat6a (lysine acetyltransferase 6A): acts upstream of or within, IMP PMID:15128673
- wnt5b (wingless-type MMTV integration site family, member 5b): acts upstream of or within, IMP PMID:9598355
- trim71 (tripartite motif containing 71, E3 ubiquitin protein ligase): acts upstream of or within, IMP PMID:17890240
- smarcal1 (SWI/SNF related, matrix associated, actin dependent regulator of chromatin, subfamily a-like 1): acts upstream of or within, IMP PMID:20036229
